REACTOME_MATRIGLYCAN_BIOSYNTHESIS_ON_DAG1
Mus musculus, MSigDB 2026.2.Mm, Reactome pathways

Matriglycan biosynthesis on DAG1

Exact source: R-MMU-9939291

Members (12):
- B4gat1 (beta-1,4-glucuronyltransferase 1)
- Chst10 (carbohydrate sulfotransferase 10)
- Crppa (CDP-L-ribitol pyrophosphorylase A)
- Dag1 (dystroglycan 1)
- Fkrp (fukutin related protein)
- Fktn (fukutin)
- Large1 (LARGE xylosyl- and glucuronyltransferase 1)
- Large2 (LARGE xylosyl- and glucuronyltransferase 2)
- Pomgnt1 (protein O-linked mannose beta 1,2-N-acetylglucosaminyltransferase)
- Rxylt1 (ribitol xylosyltransferase 1)
- Slc35a1 (solute carrier family 35 (CMP-sialic acid transporter), member 1)
- Slc35a4 (solute carrier family 35, member A4)
